Set: Antiphospholipid Syndrome
Species: Homo sapiens
Database: Enrichr library DisGeNET
Set type: genes associated with a disease
Resource: https://www.disgenet.org

Genes (46):
- TFPI (tissue factor pathway inhibitor)
- DECR1 (2,4-dienoyl-CoA reductase 1)
- FRMD4A (FERM domain containing 4A)
- PLAT (plasminogen activator, tissue type)
- TNF (tumor necrosis factor)
- RBM45 (RNA binding motif protein 45)
- PF4 (platelet factor 4)
- PRH1 (proline rich protein HaeIII subfamily 1)
- SLC52A1 (solute carrier family 52 member 1)
- MBL2 (mannose binding lectin 2)
- GPI (glucose-6-phosphate isomerase)
- TSHR (thyroid stimulating hormone receptor)
- ABCA1 (ATP binding cassette subfamily A member 1)
- PLG (plasminogen)
- CD1D (CD1d molecule)
- IGFBP1 (insulin like growth factor binding protein 1)
- ATXN2 (ataxin 2)
- IGF1 (insulin like growth factor 1)
- KLK3 (kallikrein related peptidase 3)
- SERPINB2 (serpin family B member 2)
- ANXA5 (annexin A5)
- TLR4 (toll like receptor 4)
- SELPLG (selectin P ligand)
- FCGR2A (Fc gamma receptor IIa)
- EDN1 (endothelin 1)
- LRP8 (LDL receptor related protein 8)
- MTHFR (methylenetetrahydrofolate reductase)
- CPB2 (carboxypeptidase B2)
- PON1 (paraoxonase 1)
- F3 (coagulation factor III, tissue factor)
- SH2B2 (SH2B adaptor protein 2)
- PRH2 (proline rich protein HaeIII subfamily 2)
- F2RL1 (F2R like trypsin receptor 1)
- SH2B3 (SH2B adaptor protein 3)
- F5 (coagulation factor V)
- ANXA2 (annexin A2)
- PPARG (peroxisome proliferator activated receptor gamma)
- HLA-DRB1 (major histocompatibility complex, class II, DR beta 1)
- APOH (apolipoprotein H)
- CRP (C-reactive protein)
- NR1I2 (nuclear receptor subfamily 1 group I member 2)
- SERPINE1 (serpin family E member 1)
- FGA (fibrinogen alpha chain)
- RAB4A (RAB4A, member RAS oncogene family)
- CCL2 (C-C motif chemokine ligand 2)
- HRES1 (HTLV-1 related endogenous sequence (pseudogene))
